Organism: Homo sapiens
Source: miEAA, NPInter mature

microRNAs (4):
- hsa-miR-199a-5p
- hsa-miR-199b-5p
- hsa-miR-433-3p
- hsa-miR-491-3p

microRNA set: RP11-52J3.2
